# response to copper ion (GO:0046688)

Organism: Arabidopsis thaliana
Source: miEAA, GO Annotations indirect mature

microRNAs (3):
ath-miR398b-3p ath-miR398c-3p ath-miR398a-3p
